Gene list: antennal joint development (GO:0048098)
Species: Drosophila melanogaster
Database: FlyEnrichr library GO Biological Process GeneRIF Predicted zscore
Set type: genes predicted for the term from their co-expression with genes already linked to it

Genes (112):
- vg (vestigial)
- CtBP (C-terminal Binding Protein)
- nkd (naked cuticle)
- Inx2 (Innexin 2)
- fw (furrowed)
- drl (derailed)
- mav (maverick)
- Gfat1 (Glutamine:fructose-6-phosphate aminotransferase 1)
- fng (fringe)
- ed (echinoid)
- PKD (Protein Kinase D)
- mid (midline)
- elB (elbow B)
- fz2 (frizzled 2)
- dac (dachshund)
- hbs (hibris)
- shg (shotgun)
- qsm (quasimodo)
- en (engrailed)
- Sema2b (Semaphorin 2b)
- TBPH (TAR DNA-binding protein-43 homolog)
- Doc2 (Dorsocross2)
- B-H1 (BarH1)
- jing (jing)
- heph (hephaestus)
- ec (echinus)
- hh (hedgehog)
- uif (uninflatable)
- bou (boudin)
- Dll (Distal-less)
- sinu (sinuous)
- numb (numb)
- salm (spalt major)
- Nrx-IV (Neurexin IV)
- vari (varicose)
- Act5C (Actin 5C)
- lbl (ladybird late)
- Cad96Ca (Cadherin 96Ca)
- N (Notch)
- Egfr (Epidermal growth factor receptor)
- salr (spalt-related)
- ogre (optic ganglion reduced)
- Eph (Eph receptor tyrosine kinase)
- Cirl (Calcium-independent receptor for alpha-latrotoxin)
- sli (slit)
- ci (cubitus interruptus)
- H15 (H15)
- esn (espinas)
- stan (starry night)
- trn (tartan)
- ss (spineless)
- wg (wingless)
- sano (serrano)
- Tollo (tollo)
- Sp1 (Sp1)
- Nrg (Neuroglian)
- emc (extra macrochaetae)
- mirr (mirror)
- wnd (wallenda)
- fj (four-jointed)
- AGO1 (Argonaute-1)
- Gli (Gliotactin)
- Ten-a (Tenascin accessory)
- Inx3 (Innexin 3)
- Toll-7 (Toll-7)
- ihog (interference hedgehog)
- Sxl (Sex lethal)
- exd (extradenticle)
- B-H2 (BarH2)
- sas (stranded at second)
- ab (abrupt)
- tkv (thickveins)
- Dad (Daughters against dpp)
- mth (methuselah)
- CBP (sarcoplasmic calcium-binding protein)
- pk (prickle)
- pyd (polychaetoid)
- Cad99C (Cadherin 99C)
- rn (rotund)
- Ser (Serrate)
- Dlish (Dachs ligand with SH3s)
- hth (homothorax)
- ft (fat)
- Wnt5 (Wnt oncogene analog 5)
- noc (no ocelli)
- rg (rugose)
- ds (dachsous)
- knk (knickkopf)
- grh (grainy head)
- br (broad)
- crb (crumbs)
- grn (grain)
- shf (shifted)
- tara (taranis)
- 18w (18 wheeler)
- sdk (sidekick)
- Psi (P-element somatic inhibitor)
- tnc (tenectin)
- sca (scabrous)
- PlexB (Plexin B)
- Fas3 (Fasciclin 3)
- dpp (decapentaplegic)
- dally (division abnormally delayed)
- TfAP-2 (Transcription factor AP-2)
- bowl (brother of odd with entrails limited)
- rols (rolling pebbles)
- eyg (eyegone)
- hid (head involution defective)
- ara (araucan)
- gukh (GUK-holder)
- sdt (stardust)
- kkv (krotzkopf verkehrt)
